# ZNF438 (zinc finger protein 438)

Organism: Homo sapiens
Source: ChEA3 tissue library, pancreas
Content: genes co-expressed with the factor in samples of this tissue

Co-expressed genes (300):
FRMD3, PF4, RGS10, GFI1B, F13A1, ACRBP, NRGN, CLEC1B, SLFN14, RGS18, P2RY12, SPX, DAPP1, PPBP, FCER1G, GP1BA, CD226, TUBB1, CXCR2P1, CAVIN2, GRAP2, PTPN12, MORC1, KIF2A, PTCRA,
MAX, APLF, CABP5, KLHDC1, GGTA1P, PRKAR2B, GP9, ARHGAP6, RP11-1180F24.1, NFE2, TREML1, PADI4, CCL5, AKAP19, TUBA8, GP1BB, CNST, H3C10, STON1-GTF2A1L, ACER2, GASK1A, ANKRD55, MFAP3L, MPIG6B, NT5C3A,
RAP1B, WDR44, PIP4K2A, SNAP23, ITGA2B, TAL1, PSTPIP2, RAB8A, MTURN, MBNL1, SH3BGRL, TLK1, EGF, BIN2, LY6G6F, RAB37, PKHD1L1, SH3BGRL2, PPBPP2, MAP3K7CL, RGS6, BTK, ITGB3, SCLT1, CMTM5,
ANGPT1, RUFY1, DDX11L9, BEND2, CD40LG, CTSW, MED12L, RP3-370M22.8, RRM2P3, GMPR, PCYT1B, MMD, SLC9A9, ANO2, SEMA4D, CMTM2, DNM3, ENKUR, NEXN, ALOX12, XK, TRIM58, LGALS12, ELOVL7, LANCL3,
H2AC6, CCDC175, GLCE, TEC, MPP1, PTGS1, CLEC12A, QTMAN, PTP4A2P2, FLI1, LY6G6E, PRKCB, LIMS1, JAK2, MORC3, MPL, RP11-142C4.5, WIPF1, TMEM140, GNG8, PLEK, STON2, NAT8B, TRPC6, GNG11,
ADGRE1, CLK3P2, CTD-3092A11.3, VEPH1, PRKCQ, EHD3, PVALB, CLEC2L, FYB1, CD96, ARHGAP18, RSU1, RP11-17M15.2, EIF2AK1, ACCSL, AVPR1A, BANK1, TRBV28, SBSPON, XXBAC-BPG32J3.20, NT5M, KIF28P, OST4, XXBAC-BCX360G3.2, XXBAC-BPG554J19.2,
ANKRD28, CST7, CD36, AP1S2, AP000705.8, METTL21EP, SPIC, CD244, OR2W3, ARHGDIB, KCNA3, DYTN, RHBDD1, ABCC4, SAXO6, COL24A1, CFAP161, MCEMP1, SEPTIN6, RAB31, MEF2C, LYN, SKAP2, TLR5, TRBV7-5,
PLEKHA8P1, GPR55, FAM30C, PDE5A, NAP1L1, GP6, DDX11L10, CASP5, MYL4, MYCT1, RP11-142C4.4, XXBAC-BPG541D20.6, EFHC2, TIPE2, GLYATL1P1, GP5, NDST3, FAM30B, TM6SF1, SIAH2, MTPN, LYL1, TREML3P, MARCHF2, DAB2,
PGRMC1, GCSAML, UBE2Q2, SELP, P2RY10, AC004076.9, H2BC9, ZCCHC17, TASL, IRAG2, H1-6, DOK2, TBC1D31, PZP2P, BUD13P1, SUSD1, UXS1, C17orf67, MEOX2, MCTP1, GAB3, PIK3CG, HBQ1, PGBD4P1, AOAH,
TNNC2, RP4-777O23.3, MCUR1, TMSB4XP1, HACD4, PTPRJ, STX11, BBOF1, AC013264.1, LSMEM1, NLRC4, CPNE5, FLACC1, RASA3, PAIP2, NIN, STK4, PCMTD1, CTD-2547E10.3, MYL12A, FAM13B, TXK, FAXDC2, TRGV7, ARHGAP10,
RP11-748H22.1, TRIM40, UIMC1, LGALSL, STAP1, IRAK3, TFEC, GIMAP8, BTNL10P, TLN1, ATP8B4, EFCAB13, RP11-673C5.1, RP11-632K20.7, AC093642.5, LRRK2, AL356053.1, E2F6P4, RHAG, TTC33, IPCEF1, KLRB1, FASLG, TGFB1, TRGC2,
H2BC7, RP11-206L10.8, CALHM6, LCP2, ABLIM3, CELF2, ST8SIA6, RNASE2, CCDC92, PRKG1, BARD1, TREML4, MPEG1, CNTLN, AC006538.4, ACVR2A, FGL2, SAMSN1, TMEM71, IQGAP2, GIPC3, SLA2, CYBB, MLH3, NCF1B
